HOXA2
Homo sapiens, Harmonizome dataset Pathway Commons Protein-Protein Interactions

homeobox A2. In vertebrates, the genes encoding the class of transcription factors called homeobox genes are found in clusters named A, B, C, and D on four separate chromosomes. Expression of these proteins is spatially and temporally regulated during embryonic development. This gene is part of the A cluster on chromosome 7 and encodes a DNA-binding transcription factor which may regulate gene expression, morphogenesis, and differentiation. The encoded protein may be involved in the placement of hindbrain segments in the proper location along the anterior-posterior axis during development. [provided by RefSeq, Jul 2008] (NCBI Entrez Gene Database, 3199)

Link: http://www.ncbi.nlm.nih.gov/gene/3199
Set type: interacting protein
Association: protein-protein associations from low-throughput or high-throughput protein-protein interaction data
Measurement: association by data aggregation

Genes (6):
RCHY1, NDE1, PSMB2, MEIS1, PSMA3, DMPK
